PD229086
Homo sapiens, Probes & Drugs

Targets (7):
- ALDH1A1 (aldehyde dehydrogenase 1 family member A1): biochemical pActivity 4.6
- FBXO3 (F-box protein 3): biochemical pActivity 4.7
- FFP: biochemical pActivity 4.55
- MAPK1 (mitogen-activated protein kinase 1): biochemical pActivity 6.95
- PHKA2 (phosphorylase kinase regulatory subunit alpha 2): biochemical pActivity 4.4
- POLB (DNA polymerase beta): biochemical pActivity 4.5
- TGR: biochemical pActivity 5.5
